Set: up starvation PTP1B KO vs wt MEF (Mouse) [18515860]
Species: Mus musculus
Database: Enrichr library SILAC Phosphoproteomics
Study: PMID:18515860
Set type: proteins whose phosphorylation changes after a perturbation
Resource: http://amp.pharm.mssm.edu/lib/keacommandline.jsp

Genes (43):
Anks1 Arhgap12 Arhgap35 Dok1 Ctnnd1 Cttn Ddr2 Dennd2b Egfr Epha4 Ephb3 Fer Fgfr1 Frs2 Git2 Gja1 Gsk3b Itsn2 Kirrel1 Lpp Map2k7 Mapk1 Mapk14 Mapk3 Megf10
Nectin2 Nedd9 Ophn1 Pard3 Pdgfrb Peak1 Ptk2 Ptpn11 Pxn Tns1 Rin1 Sh3pxd2a Shc1 Tgfb1i1 Tjp1 Tnk2 Unc5b Zdhhc8
